TNF signaling pathway
Homo sapiens, miEAA, KEGG mature

microRNAs (1523):
hsa-miR-4652-5p, hsa-miR-548am-5p, hsa-miR-6499-3p, hsa-miR-376a-5p, hsa-miR-5007-5p, hsa-miR-3183, hsa-miR-6810-5p, hsa-miR-548am-3p, hsa-miR-4695-5p, hsa-miR-5011-5p, hsa-miR-7162-3p, hsa-miR-5010-3p, hsa-miR-548x-5p, hsa-miR-124-3p, hsa-miR-6836-5p, hsa-miR-6864-3p, hsa-miR-1295b-3p, hsa-miR-30c-1-3p, hsa-miR-1268b, hsa-let-7g-5p, hsa-miR-452-5p, hsa-miR-548j-5p, hsa-miR-4312, hsa-miR-302d-5p, hsa-miR-378i,
hsa-miR-4748, hsa-miR-1182, hsa-miR-8059, hsa-miR-7852-3p, hsa-miR-3150a-3p, hsa-miR-6080, hsa-miR-1179, hsa-miR-320c, hsa-miR-6739-3p, hsa-miR-423-3p, hsa-miR-548ah-3p, hsa-miR-4776-3p, hsa-miR-384, hsa-miR-92b-5p, hsa-miR-2355-5p, hsa-miR-585-3p, hsa-miR-140-3p, hsa-miR-185-5p, hsa-miR-877-5p, hsa-miR-6783-5p, hsa-miR-6760-3p, hsa-miR-519a-3p, hsa-miR-558, hsa-miR-324-5p, hsa-miR-6786-3p,
hsa-miR-4782-3p, hsa-miR-365b-3p, hsa-miR-1267, hsa-miR-3960, hsa-miR-4289, hsa-miR-4635, hsa-miR-541-3p, hsa-miR-513a-5p, hsa-miR-1262, hsa-miR-668-3p, hsa-miR-4447, hsa-miR-1827, hsa-miR-6766-5p, hsa-miR-483-3p, hsa-miR-6789-3p, hsa-miR-520d-3p, hsa-miR-6124, hsa-miR-603, hsa-miR-7106-5p, hsa-miR-6855-5p, hsa-miR-4480, hsa-miR-6885-5p, hsa-miR-3689b-3p, hsa-miR-1226-3p, hsa-miR-4708-3p,
hsa-miR-6881-5p, hsa-miR-4261, hsa-miR-448, hsa-miR-6742-5p, hsa-miR-335-5p, hsa-miR-6795-5p, hsa-miR-181b-5p, hsa-miR-2276-3p, hsa-miR-4514, hsa-miR-34c-5p, hsa-miR-4515, hsa-miR-454-3p, hsa-miR-301a-3p, hsa-miR-513b-5p, hsa-miR-367-3p, hsa-miR-6817-3p, hsa-miR-650, hsa-miR-26a-2-3p, hsa-miR-3615, hsa-miR-369-3p, hsa-miR-224-5p, hsa-miR-125b-1-3p, hsa-miR-411-5p, hsa-miR-1322, hsa-miR-373-5p,
hsa-miR-8063, hsa-miR-6893-5p, hsa-miR-592, hsa-miR-532-3p, hsa-miR-6072, hsa-miR-296-3p, hsa-miR-5193, hsa-miR-6764-5p, hsa-miR-3148, hsa-miR-633, hsa-miR-4483, hsa-miR-708-5p, hsa-miR-4510, hsa-miR-7155-5p, hsa-miR-6854-5p, hsa-miR-3065-5p, hsa-miR-29a-3p, hsa-miR-7973, hsa-miR-409-3p, hsa-miR-450a-2-3p, hsa-miR-4727-5p, hsa-miR-520g-3p, hsa-miR-769-5p, hsa-miR-3162-5p, hsa-miR-1226-5p,
hsa-miR-3667-3p, hsa-miR-148a-5p, hsa-miR-6797-3p, hsa-miR-4803, hsa-miR-660-3p, hsa-miR-485-3p, hsa-miR-296-5p, hsa-miR-6732-5p, hsa-miR-25-5p, hsa-miR-1231, hsa-miR-3622b-3p, hsa-miR-574-5p, hsa-miR-548au-5p, hsa-miR-640, hsa-miR-22-3p, hsa-miR-4700-5p, hsa-miR-1256, hsa-miR-6851-3p, hsa-miR-6758-5p, hsa-miR-548ax, hsa-miR-6769a-3p, hsa-miR-7853-5p, hsa-miR-377-5p, hsa-miR-4306, hsa-miR-4739,
hsa-miR-543, hsa-miR-2276-5p, hsa-miR-1247-3p, hsa-miR-4295, hsa-miR-4723-5p, hsa-miR-376a-2-5p, hsa-miR-511-5p, hsa-miR-4760-3p, hsa-miR-504-3p, hsa-miR-378b, hsa-miR-139-5p, hsa-miR-616-5p, hsa-miR-2278, hsa-miR-6737-5p, hsa-miR-548t-5p, hsa-miR-665, hsa-miR-5699-3p, hsa-miR-643, hsa-miR-939-3p, hsa-miR-422a, hsa-miR-1207-5p, hsa-miR-7975, hsa-miR-101-3p, hsa-miR-3664-5p, hsa-miR-8057,
hsa-miR-4724-5p, hsa-miR-4760-5p, hsa-miR-331-3p, hsa-miR-3934-3p, hsa-miR-200c-5p, hsa-miR-4662a-5p, hsa-miR-1199-5p, hsa-miR-873-3p, hsa-miR-4798-5p, hsa-miR-4667-5p, hsa-miR-505-3p, hsa-miR-145-5p, hsa-miR-922, hsa-miR-302b-3p, hsa-miR-197-3p, hsa-miR-378d, hsa-miR-2114-5p, hsa-miR-8060, hsa-miR-6869-5p, hsa-miR-6777-3p, hsa-miR-3169, hsa-miR-130a-3p, hsa-miR-4728-3p, hsa-miR-6770-5p, hsa-miR-548j-3p,
hsa-miR-2392, hsa-miR-3120-3p, hsa-miR-5197-5p, hsa-miR-4469, hsa-miR-4696, hsa-miR-520d-5p, hsa-miR-1284, hsa-miR-3116, hsa-miR-190a-3p, hsa-miR-96-3p, hsa-miR-4693-5p, hsa-miR-6833-3p, hsa-miR-6854-3p, hsa-miR-548aj-5p, hsa-miR-188-3p, hsa-miR-3934-5p, hsa-miR-642b-3p, hsa-miR-567, hsa-miR-10a-3p, hsa-miR-195-5p, hsa-miR-103a-2-5p, hsa-miR-130b-3p, hsa-miR-450a-1-3p, hsa-miR-548x-3p, hsa-miR-381-3p,
hsa-miR-6884-5p, hsa-miR-525-5p, hsa-miR-5691, hsa-miR-548c-5p, hsa-miR-502-5p, hsa-miR-4294, hsa-miR-6892-3p, hsa-miR-1245b-5p, hsa-miR-7154-5p, hsa-miR-451b, hsa-miR-548f-5p, hsa-miR-1-3p, hsa-miR-3668, hsa-miR-6891-3p, hsa-miR-7150, hsa-miR-206, hsa-miR-6778-3p, hsa-miR-3127-5p, hsa-miR-605-5p, hsa-miR-4640-5p, hsa-miR-769-3p, hsa-miR-6500-3p, hsa-miR-4719, hsa-miR-519a-5p, hsa-miR-586,
hsa-miR-6883-3p, hsa-miR-6887-5p, hsa-miR-3185, hsa-miR-3186-3p, hsa-miR-8085, hsa-miR-3189-3p, hsa-miR-661, hsa-miR-222-5p, hsa-miR-4311, hsa-miR-105-5p, hsa-miR-181c-3p, hsa-miR-6814-5p, hsa-miR-23a-3p, hsa-miR-513c-5p, hsa-miR-5700, hsa-miR-4525, hsa-miR-548g-5p, hsa-miR-6808-3p, hsa-miR-199a-3p, hsa-miR-6773-3p, hsa-miR-93-3p, hsa-miR-1825, hsa-miR-3976, hsa-miR-8065, hsa-miR-548u,
hsa-miR-4300, hsa-miR-7705, hsa-miR-5692b, hsa-miR-1237-3p, hsa-miR-578, hsa-miR-6884-3p, hsa-miR-6840-3p, hsa-miR-4485-5p, hsa-miR-1208, hsa-miR-495-3p, hsa-miR-6508-3p, hsa-miR-196a-3p, hsa-miR-27b-3p, hsa-miR-4735-3p, hsa-miR-1343-3p, hsa-miR-526b-5p, hsa-miR-142-3p, hsa-miR-4253, hsa-miR-4652-3p, hsa-miR-371a-5p, hsa-miR-4292, hsa-miR-107, hsa-miR-216a-3p, hsa-miR-499a-3p, hsa-miR-6859-3p,
hsa-miR-215-3p, hsa-miR-198, hsa-miR-5003-5p, hsa-miR-646, hsa-miR-371b-3p, hsa-miR-6757-3p, hsa-miR-6734-3p, hsa-miR-3125, hsa-miR-5591-3p, hsa-miR-130a-5p, hsa-miR-548bb-5p, hsa-miR-5197-3p, hsa-miR-520c-5p, hsa-miR-7515, hsa-miR-297, hsa-miR-15b-3p, hsa-miR-27a-3p, hsa-miR-323b-3p, hsa-miR-300, hsa-miR-3606-3p, hsa-miR-5001-3p, hsa-miR-5196-5p, hsa-miR-767-3p, hsa-miR-429, hsa-miR-4757-3p,
hsa-miR-548k, hsa-miR-5787, hsa-miR-3692-5p, hsa-miR-5187-5p, hsa-miR-4301, hsa-miR-3123, hsa-miR-5571-3p, hsa-miR-6738-3p, hsa-miR-4649-3p, hsa-miR-1304-5p, hsa-miR-3132, hsa-miR-744-3p, hsa-miR-1972, hsa-miR-29b-2-5p, hsa-miR-6769b-5p, hsa-miR-4747-5p, hsa-miR-3655, hsa-miR-4688, hsa-miR-6736-5p, hsa-miR-4421, hsa-miR-3130-5p, hsa-miR-4646-3p, hsa-miR-4436b-5p, hsa-miR-5580-3p, hsa-miR-6768-3p,
hsa-miR-6764-3p, hsa-miR-19b-2-5p, hsa-miR-4781-3p, hsa-miR-3187-5p, hsa-miR-4424, hsa-miR-338-5p, hsa-miR-6133, hsa-miR-4517, hsa-miR-18a-5p, hsa-miR-498-5p, hsa-miR-548at-5p, hsa-miR-1295b-5p, hsa-miR-135a-3p, hsa-miR-6832-5p, hsa-miR-4254, hsa-miR-187-5p, hsa-miR-518c-5p, hsa-miR-100-3p, hsa-miR-557, hsa-miR-6081, hsa-miR-6754-3p, hsa-miR-6754-5p, hsa-miR-3929, hsa-miR-613, hsa-miR-6742-3p,
hsa-miR-26b-5p, hsa-miR-4286, hsa-miR-30e-5p, hsa-miR-4434, hsa-miR-4761-3p, hsa-miR-132-3p, hsa-miR-577, hsa-miR-1227-5p, hsa-miR-3650, hsa-miR-4795-3p, hsa-miR-3137, hsa-miR-3609, hsa-miR-4281, hsa-miR-4516, hsa-miR-892b, hsa-miR-3674, hsa-miR-4456, hsa-miR-765, hsa-miR-585-5p, hsa-miR-6821-3p, hsa-miR-4793-5p, hsa-miR-520b-3p, hsa-miR-4299, hsa-miR-3909, hsa-miR-6747-5p,
hsa-miR-383-5p, hsa-miR-3155b, hsa-miR-520f-3p, hsa-miR-3155a, hsa-miR-889-5p, hsa-miR-4715-3p, hsa-miR-8054, hsa-miR-18a-3p, hsa-miR-570-3p, hsa-miR-4302, hsa-miR-6765-3p, hsa-miR-3678-3p, hsa-miR-425-5p, hsa-miR-3907, hsa-miR-759, hsa-miR-5088-5p, hsa-miR-6817-5p, hsa-miR-6511a-5p, hsa-miR-624-3p, hsa-miR-8084, hsa-miR-204-3p, hsa-miR-641, hsa-miR-455-5p, hsa-miR-6853-5p, hsa-miR-513c-3p,
hsa-miR-761, hsa-miR-5582-3p, hsa-miR-4473, hsa-miR-4650-5p, hsa-miR-6780b-5p, hsa-miR-4512, hsa-miR-612, hsa-miR-2054, hsa-miR-532-5p, hsa-miR-376c-3p, hsa-miR-7112-3p, hsa-miR-590-3p, hsa-miR-8072, hsa-miR-4643, hsa-miR-1183, hsa-miR-34a-5p, hsa-miR-6728-3p, hsa-miR-9-5p, hsa-miR-518f-5p, hsa-miR-320b, hsa-miR-605-3p, hsa-miR-4725-5p, hsa-miR-191-5p, hsa-miR-542-3p, hsa-miR-487a-3p,
hsa-miR-1281, hsa-miR-4534, hsa-miR-6866-5p, hsa-miR-5196-3p, hsa-let-7c-5p, hsa-miR-3175, hsa-miR-564, hsa-miR-5087, hsa-miR-6880-5p, hsa-miR-19b-1-5p, hsa-miR-187-3p, hsa-miR-1185-2-3p, hsa-miR-6858-3p, hsa-miR-4761-5p, hsa-miR-3156-3p, hsa-miR-136-5p, hsa-miR-583, hsa-miR-4731-3p, hsa-miR-512-3p, hsa-miR-199a-5p, hsa-miR-339-3p, hsa-miR-379-3p, hsa-miR-199b-3p, hsa-miR-497-5p, hsa-miR-4765,
hsa-miR-4670-3p, hsa-miR-4741, hsa-miR-6740-3p, hsa-miR-4528, hsa-miR-5704, hsa-miR-146a-5p, hsa-miR-504-5p, hsa-miR-5590-3p, hsa-miR-200c-3p, hsa-miR-4768-3p, hsa-miR-6831-3p, hsa-miR-3606-5p, hsa-miR-4743-3p, hsa-miR-921, hsa-miR-6083, hsa-miR-512-5p, hsa-miR-335-3p, hsa-miR-302e, hsa-miR-4770, hsa-miR-6787-3p, hsa-miR-4433a-5p, hsa-miR-320e, hsa-miR-326, hsa-miR-6720-3p, hsa-miR-6756-5p,
hsa-miR-4667-3p, hsa-miR-31-3p, hsa-miR-6129, hsa-miR-4762-5p, hsa-miR-4283, hsa-miR-4464, hsa-miR-4426, hsa-miR-1321, hsa-miR-208a-5p, hsa-miR-3619-5p, hsa-miR-4663, hsa-miR-637, hsa-miR-4524a-5p, hsa-miR-6822-5p, hsa-miR-4430, hsa-miR-6847-5p, hsa-miR-608, hsa-miR-144-3p, hsa-miR-548i, hsa-miR-500a-3p, hsa-miR-595, hsa-miR-644a, hsa-miR-6883-5p, hsa-miR-548ay-5p, hsa-miR-4277,
hsa-miR-548as-5p, hsa-miR-153-3p, hsa-miR-149-5p, hsa-miR-6785-5p, hsa-miR-3914, hsa-miR-518e-5p, hsa-miR-4726-3p, hsa-miR-888-5p, hsa-miR-1288-5p, hsa-miR-6857-5p, hsa-miR-1279, hsa-miR-181a-5p, hsa-miR-1178-5p, hsa-miR-1178-3p, hsa-miR-6836-3p, hsa-let-7b-3p, hsa-miR-372-3p, hsa-miR-4732-5p, hsa-miR-599, hsa-miR-1292-5p, hsa-miR-6779-5p, hsa-miR-211-3p, hsa-miR-4437, hsa-miR-6501-5p, hsa-miR-8061,
hsa-miR-548aw, hsa-miR-4677-5p, hsa-miR-6076, hsa-miR-4659b-3p, hsa-miR-150-3p, hsa-miR-4487, hsa-miR-4284, hsa-miR-4680-5p, hsa-miR-6765-5p, hsa-miR-519c-5p, hsa-miR-1275, hsa-miR-548d-5p, hsa-miR-1276, hsa-miR-208b-5p, hsa-miR-5581-3p, hsa-miR-365a-3p, hsa-miR-642b-5p, hsa-miR-1285-3p, hsa-miR-5694, hsa-miR-4524b-5p, hsa-miR-5192, hsa-miR-92a-2-5p, hsa-miR-4270, hsa-miR-4746-3p, hsa-miR-151a-3p,
hsa-miR-520a-5p, hsa-miR-6503-3p, hsa-miR-218-1-3p, hsa-miR-6769a-5p, hsa-miR-342-3p, hsa-miR-7110-3p, hsa-miR-3927-3p, hsa-miR-185-3p, hsa-miR-329-3p, hsa-miR-494-3p, hsa-miR-1224-3p, hsa-miR-4428, hsa-miR-3529-5p, hsa-miR-6820-3p, hsa-miR-7161-5p, hsa-miR-2110, hsa-miR-372-5p, hsa-miR-4685-3p, hsa-miR-6858-5p, hsa-miR-3612, hsa-miR-6885-3p, hsa-miR-4317, hsa-miR-1324, hsa-miR-4252, hsa-miR-6796-3p,
hsa-miR-4263, hsa-miR-182-5p, hsa-miR-101-5p, hsa-miR-4786-5p, hsa-miR-490-5p, hsa-miR-6499-5p, hsa-miR-486-5p, hsa-miR-664b-3p, hsa-miR-4773, hsa-miR-4784, hsa-miR-4273, hsa-miR-8068, hsa-miR-375-3p, hsa-miR-7156-5p, hsa-miR-6877-5p, hsa-miR-5006-5p, hsa-miR-4310, hsa-miR-1224-5p, hsa-miR-3665, hsa-miR-299-3p, hsa-miR-3184-5p, hsa-miR-576-5p, hsa-miR-17-3p, hsa-miR-3616-5p, hsa-miR-4755-5p,
hsa-miR-4446-5p, hsa-miR-6507-5p, hsa-miR-548av-3p, hsa-miR-4529-5p, hsa-miR-151a-5p, hsa-miR-484, hsa-miR-4314, hsa-miR-545-5p, hsa-miR-548g-3p, hsa-miR-15b-5p, hsa-miR-301b-3p, hsa-miR-5100, hsa-miR-4433a-3p, hsa-miR-6763-5p, hsa-miR-6735-3p, hsa-miR-1976, hsa-miR-499b-3p, hsa-miR-6845-5p, hsa-miR-3922-5p, hsa-miR-552-3p, hsa-miR-126-5p, hsa-miR-8080, hsa-miR-4646-5p, hsa-miR-6071, hsa-miR-3126-5p,
hsa-miR-2682-5p, hsa-miR-3936, hsa-miR-4720-3p, hsa-miR-503-5p, hsa-miR-642a-3p, hsa-miR-451a, hsa-miR-4682, hsa-miR-5006-3p, hsa-miR-3190-3p, hsa-miR-4472, hsa-miR-550a-3p, hsa-miR-15a-3p, hsa-miR-5681b, hsa-miR-6743-5p, hsa-miR-889-3p, hsa-miR-6732-3p, hsa-miR-216b-5p, hsa-miR-340-5p, hsa-miR-527, hsa-miR-6852-5p, hsa-miR-20a-5p, hsa-miR-126-3p, hsa-miR-561-3p, hsa-miR-4689, hsa-miR-26a-1-3p,
hsa-miR-6887-3p, hsa-miR-1200, hsa-miR-4726-5p, hsa-miR-6873-3p, hsa-miR-548aq-5p, hsa-miR-6867-3p, hsa-miR-4662b, hsa-miR-579-3p, hsa-miR-143-5p, hsa-miR-6845-3p, hsa-miR-374a-5p, hsa-miR-6722-3p, hsa-miR-8056, hsa-miR-10a-5p, hsa-miR-1193, hsa-miR-3159, hsa-miR-5692c, hsa-miR-128-3p, hsa-miR-129-5p, hsa-miR-3151-5p, hsa-miR-1283, hsa-miR-875-5p, hsa-miR-6504-3p, hsa-miR-548n, hsa-miR-6165,
hsa-miR-6752-5p, hsa-miR-627-5p, hsa-miR-6848-5p, hsa-miR-6720-5p, hsa-miR-128-2-5p, hsa-miR-548c-3p, hsa-miR-199b-5p, hsa-miR-3926, hsa-miR-4671-3p, hsa-let-7e-5p, hsa-miR-4668-5p, hsa-miR-151b, hsa-miR-6769b-3p, hsa-miR-7110-5p, hsa-miR-4423-3p, hsa-miR-193a-3p, hsa-miR-624-5p, hsa-miR-143-3p, hsa-miR-6748-5p, hsa-miR-6886-3p, hsa-miR-6859-5p, hsa-miR-593-3p, hsa-miR-4505, hsa-miR-548ah-5p, hsa-miR-4779,
hsa-miR-4471, hsa-miR-5000-5p, hsa-miR-6816-3p, hsa-miR-205-5p, hsa-miR-4797-3p, hsa-miR-573, hsa-miR-6738-5p, hsa-miR-4708-5p, hsa-miR-4330, hsa-miR-3140-3p, hsa-miR-6842-3p, hsa-miR-623, hsa-miR-5088-3p, hsa-miR-548o-5p, hsa-miR-4477a, hsa-miR-664a-3p, hsa-miR-4282, hsa-miR-6132, hsa-miR-541-5p, hsa-miR-6731-5p, hsa-miR-6872-3p, hsa-miR-8485, hsa-miR-374a-3p, hsa-miR-3617-5p, hsa-miR-3145-5p,
hsa-miR-361-5p, hsa-miR-6805-3p, hsa-miR-6867-5p, hsa-miR-6516-5p, hsa-miR-4717-5p, hsa-miR-215-5p, hsa-miR-1202, hsa-miR-6757-5p, hsa-miR-1260b, hsa-miR-152-3p, hsa-miR-3622a-3p, hsa-miR-133a-3p, hsa-miR-6830-3p, hsa-miR-6791-5p, hsa-miR-378e, hsa-miR-508-3p, hsa-miR-454-5p, hsa-miR-6846-5p, hsa-miR-3941, hsa-miR-374b-5p, hsa-miR-5092, hsa-miR-5582-5p, hsa-miR-6844, hsa-miR-4262, hsa-miR-4486,
hsa-miR-376a-3p, hsa-miR-103a-3p, hsa-miR-3140-5p, hsa-miR-519c-3p, hsa-miR-6788-5p, hsa-miR-6514-3p, hsa-miR-6513-5p, hsa-miR-23b-3p, hsa-miR-4423-5p, hsa-miR-6862-5p, hsa-miR-181a-2-3p, hsa-miR-522-5p, hsa-miR-3685, hsa-let-7g-3p, hsa-miR-5579-5p, hsa-miR-6780a-3p, hsa-miR-520a-3p, hsa-miR-5000-3p, hsa-miR-4490, hsa-miR-485-5p, hsa-miR-3972, hsa-miR-6852-3p, hsa-miR-552-5p, hsa-miR-3191-3p, hsa-miR-202-3p,
hsa-miR-4633-5p, hsa-miR-3133, hsa-miR-1910-3p, hsa-miR-548a-5p, hsa-miR-142-5p, hsa-miR-7154-3p, hsa-miR-7159-5p, hsa-miR-3652, hsa-miR-302d-3p, hsa-miR-891a-3p, hsa-miR-3935, hsa-miR-4697-3p, hsa-miR-8062, hsa-miR-488-3p, hsa-miR-4518, hsa-miR-3944-5p, hsa-miR-4728-5p, hsa-miR-412-3p, hsa-miR-1234-3p, hsa-miR-1236-3p, hsa-miR-6512-3p, hsa-miR-4274, hsa-miR-196a-5p, hsa-miR-580-5p, hsa-miR-4783-5p,
hsa-miR-635, hsa-miR-6511b-3p, hsa-miR-4690-3p, hsa-let-7f-5p, hsa-miR-625-3p, hsa-miR-6831-5p, hsa-miR-548ar-5p, hsa-miR-877-3p, hsa-miR-449b-3p, hsa-miR-3689a-3p, hsa-miR-5583-3p, hsa-miR-218-5p, hsa-miR-93-5p, hsa-miR-6759-3p, hsa-miR-28-5p, hsa-miR-7845-5p, hsa-miR-7703, hsa-miR-4755-3p, hsa-miR-5688, hsa-miR-5011-3p, hsa-miR-6825-5p, hsa-miR-3529-3p, hsa-miR-4756-3p, hsa-miR-192-5p, hsa-miR-30b-3p,
hsa-miR-4279, hsa-miR-497-3p, hsa-miR-6749-3p, hsa-miR-3666, hsa-miR-9500, hsa-miR-223-3p, hsa-miR-363-3p, hsa-miR-1252-5p, hsa-miR-24-3p, hsa-miR-4742-3p, hsa-miR-506-5p, hsa-miR-6881-3p, hsa-miR-548aq-3p, hsa-miR-519d-3p, hsa-miR-3682-5p, hsa-miR-378f, hsa-miR-29c-3p, hsa-miR-7161-3p, hsa-miR-6791-3p, hsa-miR-486-3p, hsa-miR-548az-5p, hsa-miR-4712-3p, hsa-miR-3688-3p, hsa-miR-367-5p, hsa-miR-211-5p,
hsa-miR-7-2-3p, hsa-miR-936, hsa-miR-4731-5p, hsa-miR-7854-3p, hsa-let-7a-3p, hsa-miR-4639-3p, hsa-miR-539-3p, hsa-miR-6781-5p, hsa-miR-2117, hsa-miR-627-3p, hsa-miR-4775, hsa-miR-6790-3p, hsa-miR-6866-3p, hsa-miR-3180-5p, hsa-miR-4789-5p, hsa-miR-3121-5p, hsa-miR-4420, hsa-miR-873-5p, hsa-miR-513a-3p, hsa-miR-6873-5p, hsa-miR-4450, hsa-miR-483-5p, hsa-miR-378a-3p, hsa-miR-4672, hsa-miR-4500,
hsa-miR-610, hsa-miR-5685, hsa-miR-3689c, hsa-miR-221-3p, hsa-miR-3680-5p, hsa-miR-8055, hsa-miR-3139, hsa-miR-4691-5p, hsa-miR-509-3p, hsa-miR-4675, hsa-miR-6768-5p, hsa-miR-6511a-3p, hsa-miR-6888-5p, hsa-miR-6073, hsa-miR-6074, hsa-miR-548ae-3p, hsa-miR-1273h-3p, hsa-miR-203a-5p, hsa-miR-27a-5p, hsa-miR-4768-5p, hsa-miR-6131, hsa-miR-548av-5p, hsa-miR-183-5p, hsa-miR-2681-5p, hsa-miR-6886-5p,
hsa-miR-4531, hsa-miR-5589-3p, hsa-miR-7977, hsa-miR-518a-5p, hsa-miR-548b-5p, hsa-miR-204-5p, hsa-miR-5580-5p, hsa-miR-3605-5p, hsa-miR-591, hsa-miR-5693, hsa-miR-3614-3p, hsa-miR-4325, hsa-miR-6762-5p, hsa-miR-147a, hsa-miR-328-5p, hsa-miR-6849-3p, hsa-miR-6760-5p, hsa-miR-548ao-5p, hsa-miR-496, hsa-miR-378a-5p, hsa-miR-4451, hsa-miR-4698, hsa-miR-122-5p, hsa-miR-3129-5p, hsa-miR-6085,
hsa-miR-5190, hsa-miR-6780a-5p, hsa-miR-3135b, hsa-miR-6747-3p, hsa-miR-5589-5p, hsa-miR-3927-5p, hsa-miR-222-3p, hsa-miR-887-3p, hsa-miR-597-5p, hsa-miR-6895-3p, hsa-miR-4478, hsa-miR-30d-5p, hsa-miR-4320, hsa-miR-4638-3p, hsa-miR-3170, hsa-miR-302b-5p, hsa-miR-569, hsa-miR-4659a-3p, hsa-miR-4801, hsa-miR-4684-5p, hsa-miR-6771-5p, hsa-miR-6501-3p, hsa-miR-6818-3p, hsa-miR-8082, hsa-miR-4644,
hsa-miR-4324, hsa-miR-6792-3p, hsa-miR-648, hsa-miR-133a-5p, hsa-miR-1282, hsa-miR-181b-3p, hsa-miR-208a-3p, hsa-miR-764, hsa-miR-616-3p, hsa-miR-4729, hsa-miR-3686, hsa-miR-29b-3p, hsa-let-7f-2-3p, hsa-miR-2682-3p, hsa-miR-4774-3p, hsa-miR-6832-3p, hsa-miR-491-5p, hsa-miR-2113, hsa-miR-6812-5p, hsa-miR-7107-5p, hsa-miR-1909-3p, hsa-miR-195-3p, hsa-miR-2467-3p, hsa-miR-3163, hsa-miR-3680-3p,
hsa-miR-6875-5p, hsa-miR-3154, hsa-miR-6821-5p, hsa-miR-4736, hsa-miR-6510-5p, hsa-miR-887-5p, hsa-miR-3662, hsa-miR-6130, hsa-miR-519d-5p, hsa-miR-619-5p, hsa-miR-21-5p, hsa-miR-6744-3p, hsa-miR-3681-3p, hsa-miR-4772-5p, hsa-miR-1255a, hsa-miR-410-3p, hsa-miR-4260, hsa-miR-4794, hsa-miR-6807-5p, hsa-miR-4676-5p, hsa-miR-4751, hsa-miR-4441, hsa-miR-4255, hsa-miR-34b-5p, hsa-miR-34a-3p,
hsa-miR-181d-5p, hsa-miR-548ae-5p, hsa-miR-5581-5p, hsa-miR-8089, hsa-miR-548l, hsa-miR-4524b-3p, hsa-miR-6781-3p, hsa-miR-5587-5p, hsa-miR-6798-5p, hsa-miR-6894-3p, hsa-miR-16-2-3p, hsa-miR-1468-3p, hsa-miR-128-1-5p, hsa-miR-493-5p, hsa-miR-361-3p, hsa-miR-302a-5p, hsa-miR-3166, hsa-miR-141-3p, hsa-miR-4651, hsa-miR-6506-5p, hsa-miR-4318, hsa-miR-424-5p, hsa-miR-4763-5p, hsa-miR-6734-5p, hsa-miR-4647,
hsa-miR-3200-5p, hsa-miR-18b-3p, hsa-miR-4665-5p, hsa-miR-4673, hsa-miR-4709-5p, hsa-miR-7855-5p, hsa-miR-19a-5p, hsa-miR-744-5p, hsa-miR-3925-5p, hsa-miR-6776-5p, hsa-miR-146b-5p, hsa-miR-1307-3p, hsa-miR-374b-3p, hsa-miR-3913-5p, hsa-miR-6841-5p, hsa-miR-4711-5p, hsa-miR-214-3p, hsa-miR-4276, hsa-miR-1260a, hsa-miR-6843-3p, hsa-miR-3152-5p, hsa-miR-3924, hsa-miR-519b-5p, hsa-miR-6826-3p, hsa-miR-106a-3p,
hsa-miR-4804-3p, hsa-miR-4777-5p, hsa-miR-1296-5p, hsa-miR-4678, hsa-miR-518d-5p, hsa-miR-3115, hsa-miR-432-5p, hsa-miR-1292-3p, hsa-miR-6799-5p, hsa-miR-3202, hsa-miR-98-3p, hsa-miR-154-3p, hsa-miR-450b-5p, hsa-miR-548aj-3p, hsa-miR-942-5p, hsa-miR-548ab, hsa-miR-5194, hsa-miR-421, hsa-miR-6721-5p, hsa-miR-6750-5p, hsa-miR-4303, hsa-miR-5195-5p, hsa-miR-30a-5p, hsa-miR-6741-3p, hsa-miR-3124-3p,
hsa-miR-374c-5p, hsa-miR-212-5p, hsa-miR-1248, hsa-miR-16-5p, hsa-miR-7847-3p, hsa-miR-4710, hsa-miR-19a-3p, hsa-miR-181b-2-3p, hsa-miR-4789-3p, hsa-miR-338-3p, hsa-miR-511-3p, hsa-miR-548au-3p, hsa-miR-34b-3p, hsa-miR-4753-5p, hsa-miR-5189-5p, hsa-miR-500b-5p, hsa-miR-4769-3p, hsa-miR-10b-5p, hsa-miR-4757-5p, hsa-miR-6893-3p, hsa-miR-150-5p, hsa-miR-500a-5p, hsa-let-7f-1-3p, hsa-miR-493-3p, hsa-miR-7157-5p,
hsa-miR-4763-3p, hsa-miR-662, hsa-miR-3188, hsa-miR-4291, hsa-miR-3690, hsa-miR-29a-5p, hsa-miR-5586-5p, hsa-miR-32-5p, hsa-miR-23c, hsa-miR-920, hsa-miR-138-5p, hsa-miR-4756-5p, hsa-miR-548m, hsa-miR-1273h-5p, hsa-miR-181c-5p, hsa-miR-1272, hsa-miR-3152-3p, hsa-miR-423-5p, hsa-miR-6830-5p, hsa-miR-519b-3p, hsa-miR-1289, hsa-miR-6509-3p, hsa-miR-30c-2-3p, hsa-miR-3942-5p, hsa-miR-940,
hsa-miR-1268a, hsa-miR-15a-5p, hsa-miR-6888-3p, hsa-miR-1296-3p, hsa-miR-4264, hsa-miR-766-5p, hsa-miR-5707, hsa-miR-1293, hsa-miR-4725-3p, hsa-miR-6733-3p, hsa-miR-106b-5p, hsa-miR-324-3p, hsa-miR-5692a, hsa-miR-6127, hsa-miR-4796-3p, hsa-miR-4656, hsa-miR-548an, hsa-miR-3157-5p, hsa-miR-188-5p, hsa-miR-4266, hsa-miR-329-5p, hsa-miR-629-3p, hsa-miR-6804-5p, hsa-miR-545-3p, hsa-miR-29b-1-5p,
hsa-miR-3149, hsa-miR-6755-5p, hsa-miR-6813-5p, hsa-miR-4287, hsa-miR-5591-5p, hsa-miR-658, hsa-miR-6077, hsa-miR-4704-3p, hsa-miR-4735-5p, hsa-miR-4711-3p, hsa-miR-4280, hsa-miR-3162-3p, hsa-miR-1261, hsa-miR-1298-5p, hsa-miR-548y, hsa-miR-203a-3p, hsa-miR-373-3p, hsa-miR-4288, hsa-miR-379-5p, hsa-miR-4691-3p, hsa-miR-196b-5p, hsa-miR-4723-3p, hsa-miR-4458, hsa-miR-2681-3p, hsa-miR-1228-3p,
hsa-miR-6745, hsa-miR-655-5p, hsa-miR-6856-3p, hsa-miR-5586-3p, hsa-miR-34c-3p, hsa-miR-3122, hsa-miR-30c-5p, hsa-miR-4454, hsa-miR-6846-3p, hsa-miR-4671-5p, hsa-miR-5093, hsa-miR-885-5p, hsa-miR-3679-3p, hsa-miR-6856-5p, hsa-miR-5003-3p, hsa-miR-449a, hsa-miR-200a-3p, hsa-miR-935, hsa-miR-92a-3p, hsa-miR-3691-5p, hsa-miR-27b-5p, hsa-miR-106a-5p, hsa-miR-664a-5p, hsa-miR-31-5p, hsa-miR-3120-5p,
hsa-miR-651-3p, hsa-miR-4522, hsa-miR-654-3p, hsa-let-7i-5p, hsa-miR-629-5p, hsa-miR-6086, hsa-miR-320a-3p, hsa-miR-589-5p, hsa-miR-8077, hsa-miR-186-3p, hsa-miR-4701-3p, hsa-miR-6774-5p, hsa-miR-149-3p, hsa-miR-3919, hsa-miR-19b-3p, hsa-miR-526b-3p, hsa-miR-548ap-5p, hsa-miR-6819-5p, hsa-miR-362-5p, hsa-miR-544b, hsa-miR-3157-3p, hsa-miR-7-5p, hsa-miR-92b-3p, hsa-miR-3161, hsa-miR-508-5p,
hsa-miR-4694-5p, hsa-miR-7113-3p, hsa-miR-6134, hsa-miR-653-5p, hsa-miR-548e-5p, hsa-miR-1266-3p, hsa-miR-30e-3p, hsa-miR-197-5p, hsa-miR-4436a, hsa-miR-125a-5p, hsa-miR-214-5p, hsa-miR-924, hsa-miR-942-3p, hsa-let-7c-3p, hsa-miR-466, hsa-miR-6848-3p, hsa-miR-6805-5p, hsa-miR-6870-5p, hsa-miR-137-3p, hsa-miR-670-3p, hsa-miR-302f, hsa-miR-5572, hsa-miR-6842-5p, hsa-miR-767-5p, hsa-miR-507,
hsa-miR-223-5p, hsa-miR-5584-5p, hsa-miR-4530, hsa-miR-5002-5p, hsa-miR-6751-3p, hsa-miR-4666a-3p, hsa-miR-1912-3p, hsa-miR-4257, hsa-miR-3178, hsa-miR-3150b-3p, hsa-miR-192-3p, hsa-miR-6783-3p, hsa-miR-632, hsa-miR-3714, hsa-miR-378h, hsa-miR-4753-3p, hsa-miR-4683, hsa-miR-548w, hsa-miR-520g-5p, hsa-miR-193b-3p, hsa-miR-3164, hsa-miR-3678-5p, hsa-miR-125a-3p, hsa-miR-4645-5p, hsa-miR-6871-3p,
hsa-miR-6746-5p, hsa-miR-4664-5p, hsa-miR-382-3p, hsa-miR-663a, hsa-miR-499a-5p, hsa-miR-559, hsa-miR-4707-3p, hsa-miR-155-5p, hsa-miR-4693-3p, hsa-miR-4793-3p, hsa-miR-5191, hsa-miR-642a-5p, hsa-miR-6890-3p, hsa-miR-1-5p, hsa-miR-1185-1-3p, hsa-miR-3134, hsa-miR-3160-3p, hsa-miR-708-3p, hsa-miR-148a-3p, hsa-miR-370-3p, hsa-miR-2467-5p, hsa-miR-449c-5p, hsa-miR-4638-5p, hsa-miR-659-5p, hsa-miR-6726-5p,
hsa-miR-4722-5p, hsa-miR-590-5p, hsa-miR-302a-3p, hsa-miR-4328, hsa-miR-891a-5p, hsa-miR-892a, hsa-miR-455-3p, hsa-miR-433-3p, hsa-let-7d-5p, hsa-miR-3064-3p, hsa-let-7a-5p, hsa-miR-92a-1-5p, hsa-miR-374c-3p, hsa-miR-607, hsa-miR-3975, hsa-miR-5682, hsa-miR-376b-3p, hsa-miR-6824-3p, hsa-miR-1305, hsa-miR-148b-3p, hsa-miR-136-3p, hsa-miR-4797-5p, hsa-miR-4692, hsa-miR-5089-3p, hsa-let-7b-5p,
hsa-miR-3194-3p, hsa-miR-582-5p, hsa-miR-2116-5p, hsa-miR-153-5p, hsa-miR-99a-5p, hsa-miR-630, hsa-miR-6875-3p, hsa-miR-5585-5p, hsa-miR-1258, hsa-miR-6878-5p, hsa-miR-488-5p, hsa-miR-371b-5p, hsa-miR-4482-3p, hsa-miR-4519, hsa-miR-7152-3p, hsa-miR-523-5p, hsa-miR-141-5p, hsa-miR-1470, hsa-miR-9-3p, hsa-miR-1277-5p, hsa-miR-302c-3p, hsa-miR-510-5p, hsa-miR-5089-5p, hsa-miR-17-5p, hsa-miR-7109-5p,
hsa-miR-5703, hsa-miR-520c-3p, hsa-miR-5690, hsa-miR-3658, hsa-miR-125b-5p, hsa-miR-562, hsa-miR-25-3p, hsa-miR-133b, hsa-miR-890, hsa-miR-6868-3p, hsa-miR-6772-5p, hsa-miR-330-5p, hsa-miR-4433b-5p, hsa-miR-342-5p, hsa-miR-625-5p, hsa-miR-208b-3p, hsa-miR-6808-5p, hsa-miR-3192-5p, hsa-miR-3911, hsa-miR-4297, hsa-miR-548v, hsa-miR-378c, hsa-miR-766-3p, hsa-miR-7844-5p, hsa-miR-1250-3p,
hsa-miR-4308, hsa-miR-1294, hsa-miR-193a-5p, hsa-miR-362-3p, hsa-miR-98-5p, hsa-miR-4745-5p, hsa-miR-4438, hsa-miR-186-5p, hsa-miR-656-3p, hsa-miR-3190-5p, hsa-miR-3691-3p, hsa-miR-6835-3p, hsa-miR-4271, hsa-miR-4709-3p, hsa-miR-6837-3p, hsa-miR-4733-3p, hsa-miR-1244, hsa-miR-363-5p, hsa-miR-3191-5p, hsa-miR-5010-5p, hsa-miR-7111-5p, hsa-miR-3916, hsa-miR-548s, hsa-miR-5008-5p, hsa-miR-3646,
hsa-miR-6780b-3p, hsa-miR-548ad-5p, hsa-miR-219b-3p, hsa-miR-184, hsa-miR-6834-5p, hsa-miR-124-5p, hsa-miR-3142, hsa-miR-155-3p, hsa-miR-100-5p, hsa-miR-6750-3p, hsa-miR-3671, hsa-miR-4524a-3p, hsa-miR-526a-5p, hsa-miR-4780, hsa-miR-4481, hsa-miR-1915-3p, hsa-miR-655-3p, hsa-miR-5698, hsa-miR-2861, hsa-miR-524-5p, hsa-miR-4743-5p, hsa-miR-1229-5p, hsa-miR-33a-5p, hsa-miR-127-5p, hsa-miR-5696,
hsa-miR-4533, hsa-miR-6795-3p, hsa-miR-8083, hsa-miR-5004-5p, hsa-miR-30b-5p, hsa-miR-382-5p, hsa-miR-7856-5p, hsa-miR-1251-3p, hsa-miR-6800-5p, hsa-miR-3622b-5p, hsa-miR-7151-3p, hsa-miR-937-5p, hsa-miR-3144-5p, hsa-miR-346, hsa-miR-1207-3p, hsa-miR-6809-3p, hsa-miR-575, hsa-miR-6829-3p, hsa-miR-4537, hsa-miR-18b-5p, hsa-miR-548ak, hsa-miR-22-5p, hsa-miR-584-5p, hsa-miR-3928-3p, hsa-miR-548h-5p,
hsa-miR-3672, hsa-miR-3143, hsa-miR-302c-5p, hsa-miR-6088, hsa-miR-1914-3p, hsa-miR-4482-5p, hsa-miR-3065-3p, hsa-miR-383-3p, hsa-miR-1266-5p, hsa-miR-33b-5p, hsa-miR-1914-5p, hsa-miR-1303, hsa-miR-654-5p, hsa-miR-96-5p, hsa-miR-6894-5p, hsa-miR-4272, hsa-miR-4703-3p, hsa-miR-7159-3p, hsa-miR-200b-3p, hsa-miR-520e-3p, hsa-miR-6860, hsa-miR-7-1-3p, hsa-miR-4666b, hsa-miR-7111-3p, hsa-miR-615-3p,
hsa-miR-7160-5p, hsa-miR-4455, hsa-miR-4798-3p, hsa-miR-1255b-5p, hsa-miR-130b-5p, hsa-miR-514b-5p, hsa-miR-4703-5p, hsa-miR-3613-3p, hsa-miR-6870-3p, hsa-miR-3614-5p, hsa-miR-4795-5p, hsa-miR-1255b-2-3p, hsa-miR-3918, hsa-miR-3692-3p, hsa-miR-26a-5p, hsa-miR-20b-5p, hsa-miR-4695-3p, hsa-miR-770-5p, hsa-miR-520h, hsa-miR-20b-3p, hsa-miR-6838-5p, hsa-miR-7151-5p, hsa-miR-8081
